Organism: Homo sapiens
Source: Enrichr library Orphanet Augmented 2021
Set type: genes associated with a disease
Resource: http://www.orphadata.org/

Genes (101):
NALF2, SEPTIN3, KIF26A, KNDC1, SMTNL2, RIMS4, GRM4, HCN4, RTL5, ADRA2C, NPY1R, NKAIN1, ADCY5, CRHR1, RHBDL3, SYN2, GPC4, LINGO1, ADCY1, CBLN1, MSI1, SYT6, SLC8A2, ZDHHC22, GPR27,
PCDHA1, KIF1A, IGSF21, DTNA, PCDHA13, C14orf132, LRFN2, HMGCLL1, STOX2, PABPC1L2B, PLPPR5, CCM2L, GFRA2, CCDC92B, SLC24A3, CTNND2, ABCC8, SYT3, TMEM179, CLSTN2, GRIK3, RET, CHGA, XKR7, CNTFR,
UNC5A, HS6ST3, ZNF423, ADAMTS19, KCNQ2, NPY5R, COL23A1, HRH3, ARHGAP36, CACNG4, DSCAM, GABRD, TP53I11, CACNA1H, ELAVL4, CRABP1, SPSB4, LRP3, SYNGR1, PCDH19, PRIMA1, LGI2, SOX3, CUX2, SRRM3,
GFRA1, BMP7, PCDH8, TMEM150C, SYT7, SNCB, PRRT4, RTN4RL1, ADGRB1, KCNF1, PPP1R1A, OLFM1, CELF3, C2CD4C, FXYD6, PCDHAC2, UBE2QL1, SLC22A17, PCDHA11, KCNC1, CACNA1B, PDZD4, GASK1A, CHST8, MACROH2A2,
EPHA8

Set: Multiple endocrine neoplasia type 2A ORPHA:247698
